Disease: Severe mendelian susceptibility to mycobacterial diseases due to complete IFNG deficiency
Species: Homo sapiens
Database: Orphanet rare diseases and associated genes
Identifier: ORPHA:699618
Parent terms: is a Autosomal recessive mendelian susceptibility to mycobacterial diseases due to a complete deficiency

Associated genes (1):
- IFNG (interferon gamma): disease-causing germline mutation(s) (loss of function), PMID:32163377
